modulation by host of viral RNA genome replication (GO:0044830)
Homo sapiens, miEAA, GO Annotations indirect mature

microRNAs (165):
hsa-miR-6826-5p, hsa-miR-4683, hsa-miR-548an, hsa-miR-21-5p, hsa-miR-548a-5p, hsa-miR-548b-5p, hsa-miR-520b-3p, hsa-miR-373-5p, hsa-miR-764, hsa-miR-8055, hsa-miR-6771-3p, hsa-miR-6840-3p, hsa-miR-302d-3p, hsa-miR-3940-3p, hsa-miR-372-3p, hsa-miR-548ab, hsa-miR-373-3p, hsa-miR-3689d, hsa-miR-4795-5p, hsa-miR-130b-3p, hsa-miR-7106-5p, hsa-miR-6500-5p, hsa-miR-4758-5p, hsa-miR-548am-5p, hsa-miR-6843-3p,
hsa-miR-6851-5p, hsa-miR-331-3p, hsa-miR-1288-5p, hsa-miR-371a-5p, hsa-miR-548as-5p, hsa-miR-520a-3p, hsa-miR-5003-3p, hsa-miR-129-5p, hsa-miR-30a-5p, hsa-miR-548w, hsa-miR-3174, hsa-miR-6862-5p, hsa-miR-6821-3p, hsa-miR-548av-5p, hsa-miR-1270, hsa-miR-221-3p, hsa-miR-6878-3p, hsa-miR-215-3p, hsa-miR-27a-3p, hsa-miR-548ae-5p, hsa-miR-549a-3p, hsa-miR-7112-5p, hsa-miR-620, hsa-miR-6508-3p, hsa-miR-4253,
hsa-miR-3689c, hsa-miR-4794, hsa-miR-30b-3p, hsa-miR-6879-3p, hsa-miR-302a-3p, hsa-miR-6504-5p, hsa-miR-6864-3p, hsa-miR-548ay-5p, hsa-miR-4726-5p, hsa-miR-512-3p, hsa-miR-3190-3p, hsa-miR-4745-5p, hsa-miR-372-5p, hsa-miR-548d-5p, hsa-miR-92a-3p, hsa-miR-4755-3p, hsa-miR-520d-3p, hsa-miR-1305, hsa-miR-559, hsa-miR-6779-5p, hsa-miR-6499-3p, hsa-miR-548ar-5p, hsa-miR-4327, hsa-miR-302b-3p, hsa-miR-6134,
hsa-miR-6516-5p, hsa-miR-302e, hsa-miR-548h-5p, hsa-miR-125a-3p, hsa-miR-4768-3p, hsa-miR-324-3p, hsa-miR-153-5p, hsa-miR-450a-1-3p, hsa-miR-8054, hsa-miR-3122, hsa-miR-371b-5p, hsa-miR-548bb-5p, hsa-miR-548l, hsa-miR-98-5p, hsa-miR-548ad-5p, hsa-miR-760, hsa-miR-26a-5p, hsa-miR-3689b-3p, hsa-miR-4294, hsa-miR-664a-5p, hsa-miR-3910, hsa-miR-4633-3p, hsa-miR-548k, hsa-miR-3663-5p, hsa-miR-3945,
hsa-miR-6874-5p, hsa-miR-548ak, hsa-miR-1273h-5p, hsa-miR-484, hsa-miR-887-5p, hsa-miR-520e-3p, hsa-miR-514b-3p, hsa-miR-455-3p, hsa-miR-328-3p, hsa-miR-6778-3p, hsa-miR-548au-5p, hsa-miR-8057, hsa-miR-6793-3p, hsa-miR-3934-5p, hsa-miR-6790-3p, hsa-miR-6799-5p, hsa-miR-4728-5p, hsa-miR-640, hsa-miR-302c-3p, hsa-miR-6773-3p, hsa-miR-3913-5p, hsa-miR-101-3p, hsa-miR-6888-5p, hsa-miR-520c-3p, hsa-miR-616-5p,
hsa-miR-6780a-5p, hsa-miR-34a-5p, hsa-miR-514a-3p, hsa-miR-3064-5p, hsa-miR-548aq-5p, hsa-miR-548y, hsa-miR-500b-3p, hsa-miR-6883-5p, hsa-miR-3689a-3p, hsa-miR-4757-5p, hsa-miR-6848-3p, hsa-miR-6744-3p, hsa-miR-27b-3p, hsa-miR-548i, hsa-miR-6513-5p, hsa-miR-26b-5p, hsa-miR-4640-5p, hsa-miR-378a-5p, hsa-miR-665, hsa-miR-149-5p, hsa-miR-548o-5p, hsa-miR-30c-1-3p, hsa-miR-374a-5p, hsa-miR-6880-5p, hsa-miR-6822-3p,
hsa-miR-423-3p, hsa-miR-548ap-5p, hsa-miR-1238-5p, hsa-miR-149-3p, hsa-miR-6131, hsa-miR-4481, hsa-miR-548j-5p, hsa-miR-335-5p, hsa-miR-548c-5p, hsa-miR-3672, hsa-miR-24-3p, hsa-miR-212-5p, hsa-miR-6785-5p, hsa-miR-6788-5p, hsa-miR-30c-2-3p
